GO term: determination of adult lifespan
Species: Rattus norvegicus
Database: Gene Ontology annotations
Description: The pathways that regulate the duration of the adult phase of the life-cycle of an animal.
Identifier: GO:0008340
Parent terms: is a multicellular organismal process
Aspect: biological process
Evidence codes: IBA biological aspect of ancestor; IEA electronic annotation; ISO sequence orthology

Genes annotated directly (8):
- Bbc3 (Bcl-2 binding component 3): involved in, ISO
- Coq7 (coenzyme Q7, hydroxylase): acts upstream of or within, ISO | involved in, IBA
- Enpp1 (ectonucleotide pyrophosphatase/phosphodiesterase 1): involved in, ISO
- Lrrk2 (leucine-rich repeat kinase 2): involved in, IEA; ISO
- Rad54b (RAD54 homolog B): acts upstream of or within, ISO | involved in, IEA
- Rad54l (RAD54 like): acts upstream of or within, ISO | involved in, IEA
- Sirt6 (sirtuin 6): involved in, IEA; ISO
- Tp53 (tumor protein p53): involved in, ISO

Genes annotated directly: acts upstream of or within, ISO (43):
Abcg2, Atm, Atn1, Atp1a3, Atp8a2, B4galnt1, Cfh, Cgas, Dmd, Dnaaf3, Ercc1, Ercc2, Ercc5, Gba1, Ghrhr, Hdac9, Htt, Icmt, Inpp5d, Kcnj11, Kcnj8, Kcnq2, Kl, Large1, Lep,
Lipa, Mfsd8, Msh2, Msh6, Naglu, Polg, Pou1f1, Prdm2, Scn1a, Scn2a, Sod1, Suv39h1, Terc, Tfcp2l1, Tp63, Trex1, Wrn, Zmpste24

Shown not to apply (1):
- Ankle1 (ankyrin repeat and LEM domain containing 1): involved in, ISO
